# Complement and coagulation cascades

Organism: Mus musculus
Source: miEAA, miRPathDB KEGG mature

microRNAs (7):
- mmu-miR-1894-5p
- mmu-miR-712-5p
- mmu-miR-3971
- mmu-miR-590-3p
- mmu-miR-539-3p
- mmu-miR-1905
- mmu-miR-381-3p
